Larp4
Mus musculus, miEAA, miRTarBase mature

microRNAs (7):
mmu-miR-290a-5p, mmu-miR-292a-5p, mmu-miR-340-5p, mmu-miR-362-5p, mmu-miR-5119, mmu-miR-695, mmu-miR-9-5p
